# Hypoplasia of thumb

Organism: Homo sapiens
Source: DisGeNET, all sources
Class: Congenital Abnormality

Score 0.3 or more (2):
RPL11, RPS19

Score 0.1 to 0.3 (44):
- ACAN (aggrecan)
- APC (APC regulator of Wnt signaling pathway)
- ATP6V1B2 (ATPase H+ transporting V1 subunit B2)
- BMPR1B (bone morphogenetic protein receptor type 1B)
- COL2A1 (collagen type II alpha 1 chain)
- DHCR7 (7-dehydrocholesterol reductase)
- DHODH (dihydroorotate dehydrogenase (quinone))
- FANCA (FA complementation group A)
- FANCC (FA complementation group C)
- FANCD2 (FA complementation group D2)
- FANCE (FA complementation group E)
- FBN1 (fibrillin 1)
- FLNA (filamin A)
- HOXA13 (homeobox A13)
- IHH (Indian hedgehog signaling molecule)
- LETM1 (leucine zipper and EF-hand containing transmembrane protein 1)
- LRP4 (LDL receptor related protein 4)
- LTBP2 (latent transforming growth factor beta binding protein 2)
- MGP (matrix Gla protein)
- PTCH1 (patched 1)
- RAD51C (RAD51 paralog C)
- RPL5 (ribosomal protein L5)
- TFAP2A (transcription factor AP-2 alpha)
- NSD2 (nuclear receptor binding SET domain protein 2)
- NELFA (negative elongation factor complex member A)
- GDF5 (growth differentiation factor 5)
- RECQL4 (RecQ like helicase 4)
- SEMA3E (semaphorin 3E)
- EIF4A3 (eukaryotic translation initiation factor 4A3)
- KDM1A (lysine demethylase 1A)
- SIN3A (SIN3 transcription regulator family member A)
- WIPI2 (WD repeat domain, phosphoinositide interacting 2)
- UBE2T (ubiquitin conjugating enzyme E2 T)
- CHST11 (carbohydrate sulfotransferase 11)
- BCOR (BCL6 corepressor)
- CHD7 (chromodomain helicase DNA binding protein 7)
- SALL4 (spalt like transcription factor 4)
- PALB2 (partner and localizer of BRCA2)
- EHMT1 (euchromatic histone lysine methyltransferase 1)
- ADAMTS10 (ADAM metallopeptidase with thrombospondin type 1 motif 10)
- LMNB2 (lamin B2)
- ESCO2 (establishment of sister chromatid cohesion N-acetyltransferase 2)
- MIR17HG (miR-17-92a-1 cluster host gene)
- BHLHA9 (basic helix-loop-helix family member a9)

Score below 0.1, mostly text-mined (3):
RASA1, RGS6, CUP2Q35

UMLS: C0431890
